# cfa-miR-339

Organism: Canis lupus familiaris
Source: miRDB v6.0
Method: targets predicted by MirTarget, scored from 50 to 100; a score above 80 is most likely real

Predicted targets, score 80 to 90 (19):
LAMC1 FGR CASKIN2 TMEM169 LMX1A MYO1C CYP26B1 SNRNP40 AKAP10 TSHR EMX2 FAM217B CNOT6 PCYT1A DIPK2A CNNM4 NXPH1 CENPBD2 GRIK4

Predicted targets, score 90 to 100 (10):
PRRG1, LOC102156046, SLC39A1, RSL1D1, WDR81, HCRTR2, DSG1, CDK14, GTF2I, MAPRE1

Transcript models since retired from RefSeq, score 80 or more (47):
XM_005620305, XM_005622216, XM_005622217, XM_005622809, XM_005622826, XM_005623182, XM_005624104, XM_005626285, XM_005628493, XM_005628495, XM_005629941, XM_005630572, XM_005637185, XM_014106568, XM_014106825, XM_014108503, XM_014108504, XM_014108505, XM_014108506, XM_014108507, XM_014108508, XM_014108509, XM_014108510, XM_014110141, XM_014110142,
XM_014110143, XM_014111747, XM_014111748, XM_014113361, XM_014113362, XM_014113908, XM_014114958, XM_014114959, XM_014115422, XM_014118946, XM_014119203, XM_014119857, XM_014120766, XM_014120773, XM_014121459, XM_014121462, XM_014121463, XM_014121465, XM_535225, XM_547396, XM_843328, XM_843366
